Cell type: B cells, Embryos
Species: Mus musculus
Database: singleCellBase
Papers: Liver Immune Profiling Reveals Pathogenesis and Therapeutics for Biliary Atresia
Tissue: Embryos

Markers, PMID 31221665 (1):
Ebf1
